Organism: Homo sapiens
Source: Harmonizome dataset CCLE Cell Line Gene Mutation Profiles
Set type: cell line
Association: gene-cell line associations by mutation of gene in cell line
Measurement: gene mutation by hybrid capture sequencing

Genes (81):
- AAK1 (AP2 associated kinase 1)
- ABCC3 (ATP binding cassette subfamily C member 3)
- ADAM17 (ADAM metallopeptidase domain 17)
- ADAM28 (ADAM metallopeptidase domain 28)
- ADGRG4 (adhesion G protein-coupled receptor G4)
- AKAP12 (A-kinase anchoring protein 12)
- AKAP9 (A-kinase anchoring protein 9)
- ALPK1 (alpha kinase 1)
- ARFGEF1 (ARF guanine nucleotide exchange factor 1)
- BCR (BCR activator of RhoGEF and GTPase)
- BTG1 (BTG anti-proliferation factor 1)
- CDK20 (cyclin dependent kinase 20)
- CLTCL1 (clathrin heavy chain like 1)
- CNTN6 (contactin 6)
- CREB3L2 (cAMP responsive element binding protein 3 like 2)
- CXCL12 (C-X-C motif chemokine ligand 12)
- CYLD (CYLD lysine 63 deubiquitinase)
- DBF4 (DBF4-CDC7 kinase regulatory subunit)
- DGKG (diacylglycerol kinase gamma)
- DST (dystonin)
- EPHA6 (EPH receptor A6)
- EPHA7 (EPH receptor A7)
- EPS15 (epidermal growth factor receptor pathway substrate 15)
- ERBB2 (erb-b2 receptor tyrosine kinase 2)
- ETV1 (ETS variant transcription factor 1)
- FGFR3 (fibroblast growth factor receptor 3)
- FLI1 (Fli-1 proto-oncogene, ETS transcription factor)
- FN1 (fibronectin 1)
- FOXP1 (forkhead box P1)
- GRIA3 (glutamate ionotropic receptor AMPA type subunit 3)
- GUCY2C (guanylate cyclase 2C)
- HIF1A (hypoxia inducible factor 1 subunit alpha)
- ILK (integrin linked kinase)
- INSRR (insulin receptor related receptor)
- ITPR2 (inositol 1,4,5-trisphosphate receptor type 2)
- KAT6A (lysine acetyltransferase 6A)
- KAT6B (lysine acetyltransferase 6B)
- KIT (KIT proto-oncogene, receptor tyrosine kinase)
- KLK7 (kallikrein related peptidase 7)
- MAML2 (mastermind like transcriptional coactivator 2)
- MAML3 (mastermind like transcriptional coactivator 3)
- MAP3K1 (mitogen-activated protein kinase kinase kinase 1)
- MAP3K14 (mitogen-activated protein kinase kinase kinase 14)
- MAST2 (microtubule associated serine/threonine kinase 2)
- MLLT3 (MLLT3 super elongation complex subunit)
- MLLT6 (MLLT6, PHD finger containing)
- MTMR11 (myotubularin related protein 11)
- MTUS2 (microtubule associated scaffold protein 2)
- MYLK (myosin light chain kinase)
- NCAM1 (neural cell adhesion molecule 1)
- NEK3 (NIMA related kinase 3)
- NPR1 (natriuretic peptide receptor 1)
- NR1H2 (nuclear receptor subfamily 1 group H member 2)
- PAX3 (paired box 3)
- PDE4DIP (phosphodiesterase 4D interacting protein)
- PDK2 (pyruvate dehydrogenase kinase 2)
- PGR (progesterone receptor)
- PIK3C2G (phosphatidylinositol-4-phosphate 3-kinase catalytic subunit type 2 gamma)
- PMS2 (PMS1 homolog 2, mismatch repair system component)
- PPP3R1 (protein phosphatase 3 regulatory subunit B, alpha)
- PRKDC (protein kinase, DNA-activated, catalytic subunit)
- RASGRF1 (Ras protein specific guanine nucleotide releasing factor 1)
- ROS1 (ROS proto-oncogene 1, receptor tyrosine kinase)
- RPS6KA5 (ribosomal protein S6 kinase A5)
- RPS6KL1 (ribosomal protein S6 kinase like 1)
- SIK3 (SIK family kinase 3)
- SMARCA4 (SWI/SNF related BAF chromatin remodeling complex subunit ATPase 4)
- SPAG8 (sperm associated antigen 8)
- SPTAN1 (spectrin alpha, non-erythrocytic 1)
- STK16 (serine/threonine kinase 16)
- STK31 (serine/threonine kinase 31)
- TEC (tec protein tyrosine kinase)
- TLK1 (tousled like kinase 1)
- TMEM123 (transmembrane protein 123)
- TNNI3K (TNNI3 interacting kinase)
- TSC1 (TSC complex subunit 1)
- TSSK1B (testis specific serine kinase 1B)
- TSSK4 (testis specific serine kinase 4)
- TTN (titin)
- VDR (vitamin D receptor)
- VEGFC (vascular endothelial growth factor C)

Gene list: NALM1
disease: leukemia, chronic myeloid (Cell Line Ontology, CLO_0007937)
